Organism: Nakaseomyces glabratus CBS 138
Source: Gene Ontology annotations
Aspect: cellular component
Evidence codes: IEA electronic annotation

Genes annotated directly (2):
- CAGL0J11396g: part of, IEA
- CAGL0I08195g: part of, IEA

GO term: heterotrimeric G-protein complex
Any of a family of heterotrimeric GTP-binding and hydrolyzing proteins; they belong to a superfamily of GTPases that includes monomeric proteins such as EF-Tu and RAS. Heterotrimeric G-proteins consist of three subunits; the alpha subunit contains the guanine nucleotide binding site and possesses GTPase activity; the beta and gamma subunits are tightly associated and function as a beta-gamma heterodimer; extrinsic plasma membrane proteins (cytoplasmic face) that function as a complex to transduce signals from G protein-coupled receptors to an effector protein.
Identifier: GO:0005834
Parent terms: is a plasma membrane protein complex; is a GTPase complex; part of extrinsic component of cytoplasmic side of plasma membrane
